# GARS

Organism: Homo sapiens
Source: miEAA, miRTarBase mature

microRNAs (3):
hsa-miR-16-5p, hsa-let-7c-5p, hsa-miR-93-5p
